Organism: Homo sapiens
Source: PTMsigDB
Category: disease-associated sites curated by PhosphoSitePlus

Proteins with sites that go up (7):
- MET (MET proto-oncogene, receptor tyrosine kinase): Y1003 up; Y1234 up; Y1235 up; PMID 17062641
- STAT3 (signal transducer and activator of transcription 3): Y705 up; PMID 18939995
- F3 (coagulation factor III, tissue factor): S290 up; PMID 30579699
- FOSL1 (FOS like 1, AP-1 transcription factor subunit): S265 up; PMID 21822309
- CHEK2 (checkpoint kinase 2): T68 up; PMID 15361851
- H2AX (H2A.X variant histone): K134-m2 up
- TFCP2L1 (transcription factor CP2 like 1): T177 up; PMID 31709755

Proteins with sites that go down (1):
- YAP1 (Yes1 associated transcriptional regulator): S127 down; PMID 26119935

Signature: bladder cancer
